# Treacher Collins syndrome

Organism: Homo sapiens
Source: Rat Genome Database disease ontology annotations
Evidence codes: IAGP association of genotype and phenotype; ISS sequence or structural similarity

A syndrome that is characterized by bilateral and symmetric downslanting palpebral fissures, malar hypoplasia, micrognathia, and external ear abnormalities.

Genes annotated directly (2):
- TCOF1 (treacle ribosome biogenesis factor 1): IAGP from ClinVar PMID:22317976; IAGP from ClinVar PMID:25741868; IAGP PMID:9096354; 1 more
- POLR1D (RNA polymerase I and III subunit D): IAGP from ClinVar

Further genes annotated to more specific terms (3):
- POLR1B (RNA polymerase I subunit B)
- POLR1C (RNA polymerase I and III subunit C)
- TGM1 (transglutaminase 1)

Identifier: DOID:2908
Synonyms: Franceschetti syndrome; Mandibulofacial Dysostosis (MFD1); MFD1; TCS
Parent terms: is a autosomal dominant disease; is a syndrome; is a Mandibulofacial Dysostosis
Child terms with annotated genes: Treacher Collins syndrome 1 (2); Treacher Collins syndrome 2 (1); Treacher Collins syndrome 3 (1); Treacher Collins syndrome 4 (1)
